nephrotic syndrome type 8
Danio rerio, Alliance of Genome Resources disease annotations

A familial nephrotic syndrome characterized by neonatal or early childhood onset steroid resistant renal disease that has material basis in homozygous or compound heterozygous mutation in the ARHGDIA gene on chromosome 17q25.

Identifier: DOID:0080389
Synonyms: ARHGDIA-RELATED CONDITION; NPHS8
Parent terms: is a autosomal recessive disease; is a familial nephrotic syndrome
Evidence codes: IEA electronic annotation

Associated genes (1):
- arhgdia (Rho GDP dissociation inhibitor alpha): implicated via orthology, IEA based on ARHGDIA (Hsa)
